Organism: Homo sapiens
Source: Probes & Drugs

Targets (6):
- HTR6 (5-hydroxytryptamine receptor 6): antagonist; biochemical pActivity 9.08; cellular pActivity 8.45; drug target
- HTR1A (5-hydroxytryptamine receptor 1A): cellular pActivity 5.41
- HTR7 (5-hydroxytryptamine receptor 7): cellular pActivity 5.06
- DRD2 (dopamine receptor D2): cellular pActivity 5.92
- HTR2C (5-hydroxytryptamine receptor 2C): antagonist; biochemical pActivity 6.6; cellular pActivity 6.6
- HTR2A (5-hydroxytryptamine receptor 2A): cellular pActivity 6.1

Compound: IDALOPIRDINE
